Organism: Homo sapiens
Source: Enrichr library Jensen TISSUES (part 3 of 6)
Set type: genes or proteins expressed in a tissue or cell type
Resource: http://tissues.jensenlab.org/

Genes, continued:
GNAL, GNAO1, GNAQ, GNAS, GNAT1, GNAT2, GNAT3, GNAZ, GNB1, GNB1L, GNB2, GNB3, GNB4, GNB5, GNE, GNG10, GNG11, GNG12, GNG13, GNG2, GNG4, GNG5, GNG5B, GNG7, GNGT1,
GNL1, GNL2, GNL3, GNL3L, GNLY, GNPAT, GNPDA1, GNPDA2, GNPNAT1, GNPTAB, GNPTG, GNRH1, GNRH2, GNRHR2, GNS, GOLGA1, GOLGA2, GOLGA3, GOLGA4, GOLGA5, GOLGA6L1, GOLGA6L6, GOLGA7, GOLGA7B, GOLGA8A,
GOLGA8B, GOLGA8K, GOLGA8N, GOLGA8O, GOLGA8Q, GOLGA8R, GOLGB1, GOLIM4, GOLM1, GOLM2, GOLPH3, GOLPH3L, GOLT1A, GOLT1B, GON4L, GON7, GOPC, GORAB, GORASP1, GORASP2, GOSR1, GOSR2, GOT1, GOT1L1, GOT2,
GP1BA, GP1BB, GP2, GP6, GP9, GPAA1, GPALPP1, GPAM, GPAT3, GPAT4, GPATCH1, GPATCH11, GPATCH2, GPATCH2L, GPATCH3, GPATCH4, GPATCH8, GPBAR1, GPBP1, GPBP1L1, GPC1, GPC2, GPC3, GPC4, GPC5,
GPC6, GPCPD1, GPD1, GPD1L, GPD2, GPER1, GPHN, GPHRA, GPHRB, GPI, GPIHBP1, GPKOW, GPLD1, GPN2, GPN3, GPNMB, GPR101, GPR107, GPR108, GPR132, GPR135, GPR137, GPR137B, GPR139, GPR141,
GPR143, GPR146, GPR150, GPR152, GPR153, GPR155, GPR156, GPR157, GPR158, GPR160, GPR161, GPR171, GPR173, GPR174, GPR176, GPR179, GPR180, GPR183, GPR19, GPR21, GPR22, GPR27, GPR3, GPR31, GPR32,
GPR34, GPR37, GPR39, GPR4, GPR45, GPR50, GPR61, GPR62, GPR63, GPR65, GPR68, GPR78, GPR82, GPR84, GPR85, GPR87, GPR88, GPRASP1, GPRASP2, GPRASP3, GPRC5A, GPRC5B, GPRC5C, GPRIN1, GPRIN2,
GPRIN3, GPS1, GPS2, GPSM1, GPSM2, GPT, GPT2, GPX1, GPX3, GPX4, GPX7, GPX8, GRAMD1A, GRAMD1B, GRAMD1C, GRAMD2A, GRAMD2B, GRAMD4, GRAP, GRAP2, GRAPL, GRB10, GRB14, GRB2, GRB7,
GREB1, GREB1L, GREM2, GRHL1, GRHL2, GRHPR, GRIA1, GRIA2, GRIA3, GRID1, GRID2, GRID2IP, GRIK1, GRIK1-AS2, GRIK2, GRIN1, GRIN2C, GRIN2D, GRINA, GRIP1, GRIPAP1, GRK2, GRK3, GRK4, GRK5,
GRK6, GRM1, GRM4, GRM5, GRM7, GRN, GRP, GRPEL1, GRPEL2, GRSF1, GRTP1, GRWD1, GSAP, GSC2, GSDMA, GSDMB, GSDMD, GSDME, GSE1, GSG1, GSG1L, GSK3A, GSK3B, GSKIP, GSN,
GSPT1, GSPT2, GSR, GSS, GSTA1, GSTA2, GSTA3, GSTA4, GSTA5, GSTCD, GSTK1, GSTM1, GSTM2, GSTM3, GSTM4, GSTM5, GSTO1, GSTO2, GSTP1, GSTT1, GSTT2, GSTT2B, GSTZ1, GSX1, GTF2A1,
GTF2A1L, GTF2A2, GTF2B, GTF2E1, GTF2E2, GTF2F1, GTF2F2, GTF2H1, GTF2H2, GTF2H2C, GTF2H3, GTF2H4, GTF2I, GTF2IRD1, GTF2IRD2, GTF2IRD2B, GTF3A, GTF3C1, GTF3C2, GTF3C3, GTF3C4, GTF3C5, GTF3C6, GTPBP1, GTPBP10,
GTPBP2, GTPBP3, GTPBP4, GTPBP6, GTPBP8, GTSE1, GTSF1, GTSF1L, GUCA1B, GUCA1C, GUCA2A, GUCD1, GUCY1A1, GUCY1A2, GUCY1B1, GUCY2C, GUCY2F, GUF1, GUK1, GULP1, GUSB, GXYLT1, GXYLT2, GYG1, GYG2,
GYPA, GYPC, GYS1, GYS2, GZF1, GZMA, GZMB, H0Y6Q5, H1-0, H1-1, H1-10, H1-2, H1-3, H1-4, H1-5, H1-6, H1-8, H2AC1, H2AC11, H2AC12, H2AC13, H2AC14, H2AC15, H2AC16, H2AC17,
H2AC18, H2AC19, H2AC20, H2AC21, H2AC25, H2AC4, H2AC6, H2AC7, H2AC8, H2AJ, H2AP, H2AX, H2AZ1, H2AZ2, H2BC1, H2BC10, H2BC11, H2BC12, H2BC13, H2BC14, H2BC15, H2BC17, H2BC18, H2BC21, H2BC26,
H2BC3, H2BC4, H2BC5, H2BC6, H2BC7, H2BC8, H2BC9, H2BW1, H2BW2, H3-3A, H3-3B, H3-4, H3-5, H3BPU6, H3BQZ7, H3C1, H3C10, H3C11, H3C12, H3C13, H3C14, H3C15, H3C2, H3C3, H3C4,
H3C6, H4C1, H4C11, H4C12, H4C13, H4C14, H4C15, H4C16, H4C2, H4C3, H4C4, H4C5, H4C6, H4C7, H4C8, H4C9, H6PD, H7BYR5, H7C1X1, HAAO, HABP2, HABP4, HACD1, HACD2, HACD3,
HACD4, HACE1, HACL1, HACL2, HADH, HADHA, HADHB, HAGH, HAGHL, HAL, HAND1, HAND2, HAO2, HAP1, HAPLN1, HAPLN3, HAPLN4, HAPSTR1, HARBI1, HARS1, HARS2, HAS1, HAS2, HAS3, HASPIN,
HAT1, HAUS1, HAUS2, HAUS3, HAUS4, HAUS5, HAUS6, HAUS7, HAUS8, HAVCR2, HAX1, HBA1, HBA2, HBB, HBD, HBE1, HBEGF, HBG1, HBG2, HBM, HBP1, HBQ1, HBS1L, HBZ, HCAR2,
HCCS, HCFC1, HCFC1R1, HCFC2, HCK, HCLS1, HCN1, HCRT, HCST, HDAC1, HDAC10, HDAC11, HDAC2, HDAC3, HDAC4, HDAC5, HDAC6, HDAC7, HDAC8, HDAC9, HDC, HDDC2, HDDC3, HDGF, HDGFL1,
HDGFL2, HDGFL3, HDHD2, HDHD3, HDHD5, HDIP1, HDLBP, HDX, HEATR1, HEATR3, HEATR4, HEATR5A, HEATR5B, HEATR6, HEATR9, HEBP1, HEBP2, HECA, HECTD1, HECTD2, HECTD3, HECTD4, HECW1, HECW2, HEG1,
HELLS, HELQ, HELT, HELZ, HELZ2, HEMGN, HEMK1, HEMK2, HENMT1, HEPACAM2, HEPH, HEPN1, HERC1, HERC2, HERC3, HERC4, HERC5, HERC6, HERPUD1, HERPUD2, HES1, HES2, HES3, HES4, HESX1,
HEXA, HEXB, HEXD, HEXIM1, HEXIM2, HEY1, HEY2, HEYL, HFE, HFM1, HGD, HGF, HGH1, HGS, HGSNAT, HHAT, HHEX, HHIP, HHIPL1, HHIPL2, HIBADH, HIBCH, HIC1, HIC2, HID1,
HIF1A, HIF1AN, HIF3A, HIGD1A, HIGD1B, HIGD2A, HIGD2B, HIKESHI, HILPDA, HINFP, HINT1, HINT2, HINT3, HIP1, HIP1R, HIPK1, HIPK2, HIPK3, HIPK4, HIRIP3, HIVEP1, HIVEP2, HIVEP3, HJURP, HJV,
HK1, HK2, HK3, HKDC1, HLA-A, HLA-B, HLA-C, HLA-DMB, HLA-DPA1, HLA-DQA1, HLA-DRA, HLA-DRB1, HLA-DRB5, HLA-E, HLA-G, HLCS, HLF, HLTF, HLX, HM13, HMBOX1, HMCES, HMCN1, HMCN2, HMG20A,
HMG20B, HMGA1, HMGA2, HMGB1, HMGB2, HMGB3, HMGCL, HMGCLL1, HMGCR, HMGCS1, HMGCS2, HMGN1, HMGN2, HMGN3, HMGN4, HMGN5, HMGXB3, HMGXB4, HMMR, HMOX1, HMOX2, HMX2, HNF1A, HNF1B, HNF4A,
HNF4G, HNMT, HNRNPA0, HNRNPA1, HNRNPA1L2, HNRNPA2B1, HNRNPA3, HNRNPAB, HNRNPC, HNRNPCL1, HNRNPD, HNRNPDL, HNRNPF, HNRNPH1, HNRNPH2, HNRNPH3, HNRNPK, HNRNPL, HNRNPLL, HNRNPM, HNRNPR, HNRNPU, HNRNPUL1, HNRNPUL2, HOGA1,
HOMER1, HOMER2, HOMER3, HOMEZ, HOOK1, HOOK2, HOOK3, HOPX, HOXA1, HOXA10, HOXA11, HOXA13, HOXA4, HOXA5, HOXA6, HOXA9, HOXB2, HOXB3, HOXB6, HOXB9, HOXC10, HOXC11, HOXC13, HOXC4, HOXC5,
HOXC6, HOXC8, HOXC9, HP, HP1BP3, HPCA, HPCAL1, HPD, HPDL, HPF1, HPGD, HPGDS, HPN, HPRT1, HPS1, HPS3, HPS4, HPS5, HPS6, HPSE, HPSE2, HPX, HRAS, HRC, HRCT1,
HRG, HRH1, HRH2, HRH4, HRK, HRNR, HROB, HS1BP3, HS2ST1, HS3ST1, HS3ST2, HS3ST3A1, HS3ST3B1, HS6ST1, HS6ST2, HS6ST3, HSBP1, HSBP1L1, HSCB, HSD11B1, HSD11B1L, HSD11B2, HSD17B1, HSD17B10, HSD17B11,
HSD17B12, HSD17B14, HSD17B2, HSD17B3, HSD17B4, HSD17B6, HSD17B7, HSD17B8, HSD3B1, HSD3B2, HSD3B7, HSDL1, HSDL2, HSDL2-AS1, HSF1, HSF2, HSF4, HSFX2, HSH2D, HSP90AA1, HSP90AB1, HSP90B1, HSPA12A, HSPA12B, HSPA13,
HSPA14, HSPA1A, HSPA1B, HSPA1L, HSPA2, HSPA4, HSPA4L, HSPA5, HSPA6, HSPA8, HSPA9, HSPB1, HSPB2, HSPB6, HSPB7, HSPB8, HSPBAP1, HSPBP1, HSPD1, HSPE1, HSPG2, HSPH1, HTATIP2, HTATSF1, HTN1,
HTN3, HTR1B, HTR1D, HTR1E, HTR2B, HTR2C, HTR3B, HTR5A, HTR7, HTRA1, HTRA2, HTRA3, HTRA4, HTT, HUNK, HUS1, HUWE1, HVCN1, HYAL1, HYAL2, HYAL3, HYAL4, HYCC1, HYCC2, HYDIN,
HYI, HYKK, HYLS1, HYOU1, HYPK, I3L0A6, I3L0F6, I3L0H9, I3L2F9, IAH1, IARS1, IARS2, IBA57, IBA57-DT, IBTK, ICA1, ICA1L, ICAM1, ICAM2, ICAM3, ICAM4, ICAM5, ICE1, ICE2, ICMT,
ICOSLG, ID1, ID2, ID3, ID4, IDE, IDH1, IDH2, IDH3A, IDH3B, IDH3G, IDI1, IDI2, IDNK, IDO1, IDS, IDUA, IER2, IER3, IER3IP1, IER5, IFFO1, IFFO2, IFI16, IFI27,
IFI27L1, IFI27L2, IFI30, IFI35, IFI44, IFI44L, IFI6, IFIH1, IFIT1, IFIT2, IFIT3, IFIT5, IFITM1, IFITM10, IFITM2, IFITM3, IFNAR1, IFNB1, IFNG, IFNGR1, IFNGR2, IFNLR1, IFRD1, IFRD2, IFT122,
IFT140, IFT172, IFT20, IFT22, IFT25, IFT27, IFT38, IFT43, IFT46, IFT52, IFT54, IFT56, IFT57, IFT70B, IFT74, IFT80, IFT81, IFT88, IFTAP, IGBP1, IGDCC3, IGDCC4, IGF1, IGF1R, IGF2,
IGF2BP1, IGF2BP2, IGF2BP2-AS1, IGF2BP3, IGF2R, IGFALS, IGFBP1, IGFBP2, IGFBP3, IGFBP4, IGFBP5, IGFBP6, IGFBP7, IGFBPL1, IGFL2, IGFL3, IGFLR1, IGHMBP2, IGHV3OR16-10, IGIP, IGLL1, IGSF1, IGSF10, IGSF11, IGSF21,
IGSF22, IGSF23, IGSF3, IGSF5, IGSF6, IGSF8, IGSF9, IGSF9B, IHH, IK, IKBIP, IKBKB, IKBKE, IKBKE-AS1, IKBKG, IKZF1, IKZF2, IKZF3, IKZF4, IKZF5, IL10, IL10RA, IL10RB, IL11RA, IL12A,
IL12B, IL12RB2, IL13, IL13RA1, IL15, IL15RA, IL16, IL17D, IL17RA, IL17RB, IL17RC, IL17RD, IL17RE, IL18, IL18BP, IL18R1, IL18RAP, IL1A, IL1B, IL1R1, IL1R2, IL1RAP, IL1RAPL1, IL1RAPL2, IL1RN,
IL2, IL20RA, IL20RB, IL21R, IL22RA2, IL23A, IL24, IL27, IL27RA, IL2RA, IL2RB, IL2RG, IL31, IL32, IL33, IL33R, IL36A, IL36B, IL36R, IL36RN, IL37, IL3RA, IL40, IL4I1, IL4R,
IL5RA, IL6, IL6R, IL6ST, IL7, IL7R, IL9R, ILDR1, ILDR2, ILF2, ILF3, ILK, ILKAP, ILRUN, IMMP1L, IMMP2L, IMMT, IMP3, IMP4, IMPA1, IMPA2, IMPACT, IMPDH1, IMPDH2, INA,
INAVA, INCA1, INCENP, INF2, ING1, ING2, ING3, ING4, ING5, INHA, INHBA, INHBB, INIP, INKA1, INKA2, INO80, INO80C, INO80D, INO80E, INPP1, INPP4A, INPP4B, INPP5A, INPP5B, INPP5D,
INPP5E, INPP5F, INPP5K, INPPL1, INSIG1, INSIG2, INSL4, INSM2, INSR, INSRR, INSYN2B, INTS1, INTS10, INTS11, INTS12, INTS13, INTS14, INTS15, INTS2, INTS3, INTS4, INTS5, INTS6, INTS6L, INTS7,
INTS8, INTS9, INTU, INVS, IP6K1, IP6K2, IP6K3, IPCEF1, IPMK, IPO11, IPO13, IPO4, IPO5, IPO7, IPO8, IPO9, IPPK, IQCB1, IQCC, IQCE, IQCH, IQCJ, IQCK, IQGAP1, IQGAP2,
IQGAP3, IQSEC1, IQSEC2, IQUB, IRAG1, IRAG2, IRAK1, IRAK1BP1, IRAK2, IRAK3, IRAK4, IREB2, IRF1, IRF2, IRF2BP1, IRF2BP2, IRF2BPL, IRF3, IRF4, IRF5, IRF6, IRF7, IRF8, IRF9, IRGC,
IRGQ, IRS1, IRS2, IRS4, IRX1, IRX2, IRX2-DT, IRX6, ISCA1, ISCA2, ISCU, ISG15, ISG20, ISG20L2, ISL1, ISLR, ISLR2, ISM1, ISM2, ISOC1, ISOC2, IST1, ISX, ISY1, ISYNA1,
ITCH, ITFG1, ITFG2, ITGA1, ITGA11, ITGA2, ITGA2B, ITGA3, ITGA4, ITGA5, ITGA6, ITGA7, ITGA8, ITGA9, ITGAE, ITGAL, ITGAM, ITGAV, ITGAX, ITGB1, ITGB1BP1, ITGB2, ITGB3, ITGB3BP, ITGB4,
ITGB5, ITGB6, ITGB7, ITGB8, ITGBL1, ITIH1, ITIH2, ITIH3, ITIH5, ITLN1, ITLN2, ITM2A, ITM2B, ITM2C, ITPA, ITPK1, ITPKB, ITPKC, ITPR1, ITPR2, ITPR3, ITPRID1, ITPRID2, ITPRIP, ITPRIPL1,
ITPRIPL2, ITSN1, ITSN2, IVD, IVNS1ABP, IWS1, IZUMO2, IZUMO3, IZUMO4, JADE1, JADE2, JADE3, JAG1, JAG2, JAGN1, JAK1, JAK2, JAKMIP1, JAKMIP2, JAKMIP3, JAM2, JAM3, JAML, JARID2, JAZF1,
JCAD, JDP2, JHY, JKAMP, JMJD1C, JMJD4, JMJD6, JMJD7, JMJD8, JMY, JOSD1, JOSD2, JPH1, JPH2, JPH3, JPT1, JPT2, JRKL, JSRP1, JTB, JUN, JUNB, JUND, JUP, KAAG1,
KALRN, KANK1, KANK2, KANK3, KANK4, KANSL1, KANSL1L, KANSL2, KANSL3, KARS1, KASH5, KAT14, KAT2A, KAT2B, KAT5, KAT6A, KAT6B, KAT7, KAT8, KATNA1, KATNAL1, KATNAL2, KATNB1, KATNBL1, KATNIP,
KAZALD1, KAZN, KBTBD11, KBTBD12, KBTBD13, KBTBD2, KBTBD3, KBTBD4, KBTBD6, KBTBD7, KBTBD8, KCMF1, KCNA1, KCNA10, KCNA2, KCNA4, KCNA5, KCNA6, KCNAB1, KCNAB2, KCNAB3, KCNB1, KCNC1, KCNC2, KCNC3,
KCNC4, KCND3, KCNE3, KCNE4, KCNE5, KCNF1, KCNG1, KCNG2, KCNH1, KCNH2, KCNH3, KCNH5, KCNH6, KCNIP1, KCNIP2, KCNIP3, KCNIP4, KCNJ1, KCNJ10, KCNJ12, KCNJ13, KCNJ15, KCNJ2, KCNJ4, KCNJ5,
KCNJ5-AS1, KCNJ6, KCNJ8, KCNK1, KCNK10, KCNK16, KCNK17, KCNK3, KCNK5, KCNK6, KCNMA1, KCNMB1, KCNMB2, KCNMB3, KCNMB4, KCNN2, KCNN3, KCNN4, KCNQ1, KCNQ3, KCNRG, KCNS2, KCNS3, KCNT1, KCNT2,
KCNV2, KCTD1, KCTD10, KCTD11, KCTD12, KCTD13, KCTD14, KCTD15, KCTD16, KCTD17, KCTD18, KCTD19, KCTD2, KCTD20, KCTD21, KCTD3, KCTD4, KCTD5, KCTD6, KCTD7, KCTD8, KCTD9, KDELR1, KDELR2, KDELR3,
KDF1, KDM1A, KDM1B, KDM2A, KDM2B, KDM3A, KDM3B, KDM4A, KDM4B, KDM4C, KDM4D, KDM4E, KDM5A, KDM5B, KDM5C, KDM5D, KDM6A, KDM6B, KDM7A, KDM8, KDR, KDSR, KEAP1, KEL, KERA,
KGD4, KHDC3L, KHDC4, KHDRBS1, KHDRBS2, KHDRBS3, KHK, KHNYN, KHSRP, KIAA0087, KIAA0232, KIAA0319, KIAA0319L, KIAA0513, KIAA0586, KIAA0753, KIAA0825, KIAA0930, KIAA1143, KIAA1191, KIAA1217, KIAA1328, KIAA1549, KIAA1549L, KIAA1586,
KIAA1614, KIAA1671, KIAA1755, KIAA1958, KIAA2013, KICS2, KIDINS220, KIF11, KIF12, KIF13A, KIF13B, KIF14, KIF15, KIF16B, KIF17, KIF18A, KIF18B, KIF19, KIF1A, KIF1B, KIF1C, KIF20A, KIF20B, KIF21A, KIF21B,
KIF22, KIF23, KIF24, KIF25, KIF26A, KIF26B, KIF27, KIF2A, KIF2B, KIF2C, KIF3A, KIF3B, KIF3C, KIF4A, KIF4B, KIF5A, KIF5B, KIF5C, KIF6, KIF7, KIF9, KIFAP3, KIFBP, KIFC1, KIFC2,
KIFC3, KIN, KIR2DL2, KIR3DX1, KIRREL1, KIRREL3, KISS1, KIT, KITLG, KL, KLB, KLC1, KLC2, KLC3, KLC4, KLF10, KLF11, KLF13, KLF14, KLF16, KLF17, KLF2, KLF3, KLF4, KLF5,
KLF6, KLF7, KLF8, KLF9, KLHDC1, KLHDC10, KLHDC2, KLHDC3, KLHDC4, KLHDC7B, KLHDC8A, KLHDC8B, KLHDC9, KLHL11, KLHL12, KLHL14, KLHL15, KLHL17, KLHL18, KLHL2, KLHL20, KLHL21, KLHL22, KLHL23, KLHL24,
KLHL25, KLHL26, KLHL27, KLHL28, KLHL29, KLHL3, KLHL31, KLHL33, KLHL34, KLHL35, KLHL36, KLHL38, KLHL4, KLHL40, KLHL41, KLHL42, KLHL5, KLHL6, KLHL7, KLHL8, KLHL9, KLK1, KLK10, KLK11, KLK12,
KLK13, KLK14, KLK5, KLKB1, KLRB1, KLRD1, KLRG2, KLRK1, KM-PA-2, KMO, KMT2A, KMT2C, KMT2D, KMT2E, KMT5A, KMT5B, KMT5C, KNDC1, KNG1, KNL1, KNOP1, KNSTRN, KNTC1, KPNA1, KPNA2,
KPNA3, KPNA4, KPNA5, KPNA6, KPNA7, KPNB1, KPTN, KRABD1, KRABD2, KRABD3, KRABD4, KRABD5, KRAS, KRCC1, KREMEN1, KRI1, KRIT1, KRR1, KRT1, KRT10, KRT10-AS1, KRT12, KRT13, KRT14, KRT15,
KRT16, KRT17, KRT18, KRT19, KRT2, KRT20, KRT222, KRT23, KRT24, KRT25, KRT27, KRT28, KRT3, KRT31, KRT32, KRT33A, KRT33B, KRT34, KRT35, KRT36, KRT37, KRT38, KRT39, KRT4, KRT40,
KRT5, KRT6A, KRT6B, KRT6C, KRT7, KRT71, KRT72, KRT73, KRT74, KRT75, KRT76, KRT77, KRT78, KRT79, KRT8, KRT80, KRT81, KRT82, KRT83, KRT84, KRT85, KRT86, KRT9, KRTAP13-1, KRTAP13-2,
KRTAP13-3, KRTAP20-4, KRTAP21-1, KRTAP21-3, KRTAP22-2, KRTAP23-1, KRTAP24-1, KRTAP25-1, KRTAP26-1, KRTAP27-1, KRTAP4-12, KRTAP8-1, KRTAP9-2, KRTAP9-3, KRTAP9-4, KRTAP9-6, KRTAP9-7, KRTAP9-8, KRTCAP2, KRTCAP3, KSR1, KSR2, KTI12, KTN1, KXD1,
KY, KYAT1, KYAT3, KYNU, L1CAM, L1TD1, L2HGDH, L3HYPDH, L3MBTL1, L3MBTL2, L3MBTL3, LACC1, LACTB, LACTB2, LAD1, LAGE3, LAIR1, LAIR2, LAMA1, LAMA2, LAMA3, LAMA4, LAMA5, LAMB1, LAMB2,
LAMB3, LAMB4, LAMC1, LAMC2, LAMC3, LAMP1, LAMP2, LAMP3, LAMP5, LAMTOR1, LAMTOR2, LAMTOR3, LAMTOR4, LAMTOR5, LANCL1, LANCL2, LAP3, LAPTM4A, LAPTM4B, LAPTM5, LARGE1, LARGE2, LARP1, LARP1B, LARP4,
LARP4B, LARP6, LARP7, LARS1, LARS2, LAS1L, LASP1, LAT, LAT2, LATS1, LATS2, LAX1, LAYN, LBH, LBP, LBR, LBX1, LCA5, LCA5L, LCAT, LCK, LCLAT1, LCMT1, LCMT2, LCN12,
LCN2, LCN8, LCNL1, LCOR, LCORL, LCP1, LCP2, LCT, LDAF1, LDAH, LDB1, LDB2, LDB3, LDHA, LDHAL6A, LDHAL6B, LDHB, LDHC, LDHD, LDLR, LDLRAD1, LDLRAD2, LDLRAD3, LDLRAD4, LDLRAP1,
LEAP2, LEF1, LEFTY1, LEFTY2, LELP1, LEMD1, LEMD2, LEMD3, LENEP, LENG1, LENG8, LENG9, LEO1, LEP, LEPR, LEPROT, LEPROTL1, LETM1, LETM2, LETMD1, LFNG, LGALS1, LGALS12, LGALS13, LGALS14,
LGALS2, LGALS3, LGALS3BP, LGALS8, LGALS9, LGALS9B, LGALS9C, LGALSL, LGI1, LGI2, LGI3, LGI4, LGMN, LGR4, LGR5, LGR6, LGSN, LHB, LHCGR, LHFPL1, LHFPL2, LHFPL3, LHFPL4, LHFPL6, LHFPL7,
LHPP, LHX1, LHX2, LHX5, LHX6, LHX9, LIAS, LIAT1, LIF, LIFR, LIG1, LIG3, LIG4, LILRA2, LILRA4, LILRA5, LILRA6, LILRB2, LILRB4, LILRB5, LIMA1, LIMCH1, LIMD1, LIMD2, LIMK1,
LIMK2, LIMS1, LIMS2, LIN28A, LIN28B, LIN52, LIN54, LIN7A, LIN7B, LIN7C, LIN9, LINC01545, LINC01548, LINC01549, LINC01555, LINC01556, LINC01560, LINC01561, LINC01599, LINC01600, LINC01620, LINC02089, LINC02691, LINC02693, LINC02694,
LINC02868, LINC02871, LINC02872, LINC02875, LINC02897, LINC02902, LINC02907, LINC02908, LINC02914, LINC03042, LINC03122, LINGO1, LINGO2, LINGO3, LINGO4, LINS1, LIPA, LIPC, LIPE, LIPG, LIPH, LIPI, LIPK, LIPN, LIPT1,
LIPT2, LITAF, LIX1, LIX1L, LKAAEAR1, LL0XNC01-19D8, LLGL1, LLGL2, LLPH, LMAN1, LMAN1L, LMAN2, LMAN2L, LMBR1, LMBR1L, LMBRD1, LMBRD2, LMCD1, LMF1, LMF2, LMLN, LMNA, LMNB1, LMNB2, LMNTD1,
LMNTD2, LMO2, LMO3, LMO4, LMO7, LMO7DN, LMOD1, LMOD3, LMTK1, LMTK2, LMX1A, LNP1, LNPEP, LNPK, LNX1, LNX2, LOC100128264, LOC100128374, LOC100130348, LOC100131514, LOC100132247, LOC100134091, LOC100288332, LOC100288336, LOC100288966,
LOC100506127, LOC100506302, LOC100652824, LOC100653515, LOC100996378, LOC100996485, LOC100996643, LOC100996760, LOC101059935, LOC101060360, LOC101060440, LOC151174, LOC152586, LOC285095, LOC388813, LOC389603, LOC400891, LOC728741, LOC728763, LOC729974, LOC81691, LONP1, LONP2, LONRF1, LONRF3,
LOX, LOXHD1, LOXL1, LOXL2, LOXL3, LOXL4, LPA, LPAR1, LPAR2, LPAR3, LPAR4, LPAR5, LPAR6, LPCAT1, LPCAT2, LPCAT3, LPCAT4, LPGAT1, LPIN1, LPIN2, LPIN3, LPL, LPP, LPXN, LRAT,
LRATD1, LRATD2, LRBA, LRCH1, LRCH2, LRCH3, LRCH4, LRFN2, LRFN3, LRFN4, LRG1, LRGUK, LRIF1, LRIG1, LRIG2, LRIG3, LRIT2, LRIT3, LRMDA, LRP1, LRP10, LRP11, LRP12, LRP2, LRP2BP,
LRP3, LRP4, LRP5, LRP5L, LRP6, LRP8, LRPAP1, LRPPRC, LRR1, LRRC1, LRRC14, LRRC14B, LRRC15, LRRC17, LRRC18, LRRC19, LRRC2, LRRC20, LRRC23, LRRC25, LRRC26, LRRC27, LRRC28, LRRC3, LRRC32,
LRRC34, LRRC36, LRRC37A, LRRC37A2, LRRC37A3, LRRC37B, LRRC38, LRRC39, LRRC3B, LRRC4, LRRC40, LRRC41, LRRC42, LRRC43, LRRC45, LRRC46, LRRC47, LRRC49, LRRC4B, LRRC4C, LRRC52, LRRC53, LRRC55, LRRC56, LRRC57,
LRRC58, LRRC59, LRRC61, LRRC63, LRRC66, LRRC69, LRRC7, LRRC70, LRRC71, LRRC72, LRRC73, LRRC74A, LRRC75A, LRRC75B, LRRC8A, LRRC8B, LRRC8C, LRRC8D, LRRC9, LRRCC1, LRRD1, LRRFIP1, LRRFIP2, LRRIQ1, LRRIQ3,
LRRK1, LRRK2, LRRN1, LRRN2, LRRN3, LRRN4, LRRN4CL, LRRTM1, LRRTM2, LRRTM3, LRSAM1, LRTM1, LRTM2, LRTM3, LRWD1, LSAMP, LSG1, LSM1, LSM10, LSM11, LSM12, LSM14B, LSM2, LSM3, LSM4,
LSM5, LSM6, LSM7, LSMEM1, LSP1, LSR, LSS, LST1, LTA4H, LTAP1, LTB4R, LTB4R2, LTBP1, LTBP2, LTBP3, LTBP4, LTBR, LTF, LTK, LTN1, LTO1, LTV1, LUC7L, LUC7L2, LUC7L3,
LUM, LURAP1, LURAP1L, LUZP1, LUZP2, LVRN, LXN, LY6D, LY6E, LY6G5B, LY6G6C, LY6K, LY6S-AS1, LY75-CD302, LY86, LY96, LYAR, LYG1, LYL1, LYLDT1, LYNX1, LYPD1, LYPD2, LYPD3, LYPD5,
LYPD6, LYPD6B, LYPLA1, LYPLA2, LYPLAL1, LYRM1, LYRM4, LYRM7, LYRM9, LYSET, LYSMD1, LYSMD2, LYSMD3, LYSMD4, LYST, LYVE1, LYZ, LYZL1, LYZL2, LYZL6, LZIC, LZTFL1, LZTR1, LZTS1, LZTS2,
LZTS3, M1AP, M6PR, MAB21L3, MACC1, MACF1, MACIR, MACO1, MACROD1, MACROD2, MACROH2A1, MACROH2A2, MAD1L1, MAD2L1, MAD2L1BP, MAD2L2, MADCAM1, MADD, MAEA, MAEL, MAF, MAF1, MAFB, MAFF, MAFG,
MAFK, MAG, MAGEA1, MAGEA10, MAGEA11, MAGEA2, MAGEA3, MAGEA4, MAGEA6, MAGEA8, MAGEB1, MAGEB16, MAGEB17, MAGEB18, MAGEB3, MAGEB4, MAGEB6, MAGEC1, MAGEC3, MAGED1, MAGED2, MAGED4B, MAGEE1, MAGEE2, MAGEF1,
MAGEH1, MAGI1, MAGI2, MAGI3, MAGIX, MAGOH, MAGOHB, MAGT1, MAIP1, MAK, MAK16, MAL, MALL, MALRD1, MALSU1, MALT1, MAMDC2, MAMDC4, MAML1, MAML2, MAML3, MAMLD1, MAMSTR, MAN1A1, MAN1A2,
MAN1B1, MAN1C1, MAN2A1, MAN2A2, MAN2B1, MAN2B2, MAN2C1, MANBA, MANBAL, MANEA, MANF, MANSC1, MANSC4, MAOA, MAOB, MAP10, MAP1A, MAP1B, MAP1LC3A, MAP1LC3B, MAP1LC3B2, MAP1LC3C, MAP1S, MAP2K1, MAP2K2,
MAP2K3, MAP2K4, MAP2K5, MAP2K6, MAP2K7, MAP3K1, MAP3K10, MAP3K11, MAP3K12, MAP3K13, MAP3K15, MAP3K19, MAP3K2, MAP3K20, MAP3K21, MAP3K3, MAP3K4, MAP3K5, MAP3K6, MAP3K7, MAP3K7CL, MAP3K8, MAP3K9, MAP4, MAP4K1,
MAP4K2, MAP4K3, MAP4K4, MAP4K5, MAP6D1, MAP7, MAP7D1, MAP7D2, MAP7D3, MAP9, MAPDA, MAPK1, MAPK10, MAPK11, MAPK12, MAPK13, MAPK14, MAPK15, MAPK1IP1L, MAPK3, MAPK4, MAPK6, MAPK7, MAPK8, MAPK8IP1,
MAPK8IP2, MAPK8IP3, MAPK9, MAPKAP1, MAPKAPK2, MAPKAPK3, MAPKAPK5, MAPKBP1, MAPRE1, MAPRE2, MAPRE3, MAPT, MARCHF1, MARCHF10, MARCHF2, MARCHF3, MARCHF4, MARCHF5, MARCHF6, MARCHF7, MARCHF8, MARCHF9, MARCKS, MARCKSL1, MARCO,
MARF1, MARK1, MARK2, MARK3, MARK4, MARS1, MARVELD2, MARVELD3, MAS1, MASP1, MASP2, MAST1, MAST2, MAST3, MAST4, MASTL, MAT1A, MAT2A, MAT2B, MATCAP1, MATCAP2, MATK, MATN1, MATN2, MATN3,
MATR3, MAU2, MAVS, MAX, MAZ, MB, MB21D2, MBD1, MBD2, MBD3, MBD3L1, MBD4, MBD5, MBD6, MBIP, MBL2, MBLAC2, MBNL1, MBNL2, MBNL3, MBOAT1, MBOAT2, MBOAT7, MBP, MBTD1,
MBTPS1, MBTPS2, MC4R, MC5R, MCAM, MCAT, MCC, MCCC1, MCCC2, MCEE, MCEMP1, MCF2, MCF2L, MCF2L2, MCFD2, MCHR1, MCIDAS, MCL1, MCM10, MCM2, MCM3, MCM3AP, MCM4, MCM5, MCM6,
MCM7, MCM8, MCM9, MCMBP, MCOLN1, MCOLN2, MCOLN3, MCPH1, MCRIP1, MCRIP2, MCRS1, MCTP1, MCTP2, MCTS1, MCU, MCUB, MCUR1, MDFI, MDFIC, MDGA1, MDGA2, MDH1, MDH1B, MDH2, MDK,
MDM2, MDM4, MDN1, MDP1, ME1, ME2, ME3, MEA1, MEAF6, MEAK7, MECOM, MECP2, MECR, MED1, MED10, MED11, MED12, MED12L, MED13, MED13L, MED14, MED15, MED16, MED17, MED18,
MED19, MED20, MED21, MED22, MED23, MED24, MED25, MED26, MED27, MED28, MED29, MED30, MED31, MED4, MED6, MED7, MED8, MED9, MEDAG, MEF2A, MEF2B, MEF2C, MEF2D, MEGF10, MEGF11,
MEGF6, MEGF8, MEGF9, MEI1, MEIG1, MEIOB, MEIOC, MEIS1, MEIS2, MEIS3, MELK, MELTF, MEN1, MEOX1, MEOX2, MEP1A, MEPCE, MEPE, MERTK, MESD, MEST, MET, METAP1, METAP1D, METAP2,
METRN, METRNL, METTL1, METTL13, METTL14, METTL15, METTL16, METTL17, METTL18, METTL21A, METTL21C, METTL22, METTL23, METTL24, METTL25, METTL25B, METTL26, METTL27, METTL2A, METTL2B, METTL3, METTL4, METTL5, METTL6, METTL8,
METTL9, MEX3B, MEX3C, MEX3D, MFAP1, MFAP2, MFAP3, MFAP3L, MFAP4, MFAP5, MFF, MFGE8, MFHAS1, MFN1, MFN2, MFNG, MFRP, MFSD1, MFSD11, MFSD12, MFSD2A, MFSD2B, MFSD6, MFSD6L, MFSD8,
MGA, MGAT1, MGAT2, MGAT3, MGAT4A, MGAT4B, MGAT4C, MGAT5, MGAT5B, MGLL, MGME1, MGMT, MGP, MGRN1, MGST1, MGST2, MGST3, MIA2, MIA3, MIB1, MIB2, MICAL1, MICAL2, MICAL3, MICALL1,
MICALL2, MICB, MICOS10, MICOS13, MICU1, MICU2, MICU3, MID1, MID1IP1, MID2, MIDEAS, MIDN, MIEF1, MIEF2, MIEN1, MIER1, MIER2, MIER3, MIF, MIF4GD, MIGA1, MIGA2, MIIP, MIMS1, MIMS2

Set: Placenta
